CDC5L (Homo sapiens): relations recorded in curated interaction databases (part 1 of 2)

CDC5L interacts with AAR2 (BioGRID) [PMID 28515276]; ABCF1 (IntAct) [PMID 20467437]; ABCF2 (BioGRID) [PMID 35831314]; ABCF3 (IntAct/BioGRID) [PMID 20467437]; ACTB (IntAct/BioGRID) [PMID 20467437]; ACTC1 (BioGRID) [PMID 30890647]; ACTL6A (IntAct) [PMID 20467437]; ACTR1A (IntAct/BioGRID) [PMID 20467437]; ACTR1B (BioGRID) [PMID 17332742]; ACTR2 (IntAct/BioGRID) [PMID 20467437]; ADNP (IntAct) [PMID 20467437]; AFG2A (IntAct/BioGRID) [PMID 20467437]; AHNAK (IntAct/BioGRID) [PMID 20467437]; AKAP6 (IntAct/BioGRID) [PMID 17043677, 31413325]; AKAP8 (IntAct/BioGRID) [PMID 20467437]; AKAP9 (IntAct/BioGRID) [PMID 17043677, 17332742, 31413325]; ANAPC1 (IntAct/BioGRID) [PMID 20467437]; ANAPC2 (IntAct/BioGRID) [PMID 20467437]; ANAPC7 (IntAct/BioGRID) [PMID 20467437]; ANLN (IntAct/BioGRID) [PMID 20467437, 31586073]; ANXA11 (IntAct/BioGRID) [PMID 20467437]; ANXA7 (IntAct) [PMID 20467437]; AP1B1 (IntAct/BioGRID) [PMID 20467437]; API5 (BioGRID) [PMID 20467437, 27684187]; AQR (IntAct/BioGRID) [PMID 28502770, 29395067].
CDC5L interacts with AR (BioGRID) [PMID 35785414]; ARCN1 (IntAct/BioGRID) [PMID 20467437]; ARF4 (BioGRID) [PMID 20467437]; ARF5 (BioGRID) [PMID 20467437]; ARFIP1 (IntAct/BioGRID) [PMID 20467437]; ARGLU1 (IntAct/BioGRID) [PMID 20467437]; ARHGEF1 (IntAct/BioGRID) [PMID 20467437]; ARHGEF2 (IntAct/BioGRID) [PMID 20467437]; ARID1A (IntAct/BioGRID) [PMID 20467437]; ARK2N (BioGRID) [PMID 29395067]; ARMC7 (IntAct) [PMID 33509932]; ATF1 (BioGRID) [PMID 20467437, 25192599, 29884807, 35271311]; ATR (IntAct/BioGRID) [PMID 19633697]; AURKB (IntAct/BioGRID) [PMID 20467437]; BAG2 (BioGRID) [PMID 33961781]; BAG5 (BioGRID) [PMID 32850835]; BAP1 (BioGRID) [PMID 35446349]; BAZ1A (IntAct) [PMID 20467437]; BCAS2 (IntAct/BioGRID) [PMID 11101529, 20176811, 20467437, 21536736, 22365833, 22939629 and 5 more]; BCLAF1 (IntAct) [PMID 20467437]; BICRAL (IntAct/BioGRID) [PMID 17043677, 31413325]; BID (IntAct/BioGRID) [PMID 20467437]; BIRC3 (BioGRID) [PMID 30948266]; BMS1 (BioGRID) [PMID 29395067]; BRCA1 (BioGRID) [PMID 26831064].
CDC5L interacts with BRD2 (IntAct/BioGRID) [PMID 20467437]; BRD4 (IntAct/BioGRID) [PMID 20467437, 31239290, 32416067, 35987950]; BRD7 (IntAct/BioGRID) [PMID 20467437, 30940648]; BRD8 (IntAct/BioGRID) [PMID 20467437]; BTAF1 (IntAct/BioGRID) [PMID 20467437]; BUB1 (IntAct/BioGRID) [PMID 20467437]; BUB1B (IntAct/BioGRID) [PMID 20467437]; BUB3 (IntAct/BioGRID) [PMID 20467437]; BUD13 (IntAct/BioGRID) [PMID 29395067, 33509932]; BUD31 (IntAct/BioGRID) [PMID 28502770, 29395067]; BZW1 (IntAct/BioGRID) [PMID 11101529, 20467437, 35831314]; C1orf216 (IntAct) [PMID 31413325]; C9orf78 (BioGRID) [PMID 29395067]; CACTIN (BioGRID) [PMID 29395067]; CALM1 (BioGRID) [PMID 15840729]; CALM2 (BioGRID) [PMID 15840729]; CALM3 (BioGRID) [PMID 15840729]; CAND1 (IntAct/BioGRID) [PMID 21145461]; CAPG (IntAct/BioGRID) [PMID 20467437]; CAPZA1 (IntAct/BioGRID) [PMID 20467437]; CAPZB (BioGRID) [PMID 35271311]; CARD10 (IntAct/BioGRID) [PMID 20467437]; CASC3 (IntAct) [PMID 28502770]; CCDC12 (BioGRID) [PMID 29395067, 33961781]; CCDC136 (IntAct/BioGRID) [PMID 17043677, 31413325, 32296183].
CDC5L interacts with CCDC185 (IntAct/BioGRID) [PMID 30021884]; CCDC97 (BioGRID) [PMID 29395067]; CCNB1 (IntAct/BioGRID) [PMID 20467437]; CCNE1 (HPRD) [PMID 10827081]; CCNF (BioGRID) [PMID 36114006]; CCT2 (IntAct/BioGRID) [PMID 20467437]; CCT3 (IntAct/BioGRID) [PMID 20467437]; CCT4 (IntAct/BioGRID) [PMID 20467437]; CCT5 (IntAct/BioGRID) [PMID 20467437]; CCT6A (IntAct/BioGRID) [PMID 20467437]; CCT7 (IntAct/BioGRID) [PMID 20467437]; CCT8 (IntAct/BioGRID) [PMID 20467437]; CCZ1 (IntAct/BioGRID) [PMID 20467437]; CCZ1B (IntAct/BioGRID) [PMID 20467437]; CD2BP2 (BioGRID) [PMID 28561026]; CD44 (IntAct/BioGRID) [PMID 28514442]; CDC14A (BioGRID) [PMID 28675297]; CDC16 (IntAct/BioGRID) [PMID 20467437]; CDC20 (IntAct/BioGRID) [PMID 20467437]; CDC23 (IntAct/BioGRID) [PMID 20467437]; CDC25B (IntAct/BioGRID) [PMID 26496610]; CDC27 (IntAct/BioGRID) [PMID 20467437]; CDC40 (IntAct/BioGRID) [PMID 28502770, 29395067]; CDC42 (BioGRID) [PMID 31478661]; CDC73 (IntAct/BioGRID) [PMID 20467437].
CDC5L interacts with CDK2 (BioGRID/HPRD) [PMID 10827081]; CDK9 (IntAct/BioGRID) [PMID 20467437, 26209609]; CDKN1A (BIND/IntAct/BioGRID/HPRD) [PMID 15232106]; CDKN2A (BIND/BioGRID/HPRD) [PMID 15232106]; CDKN2AIP (IntAct/BioGRID) [PMID 20467437]; CDT1 (BIND/IntAct/BioGRID/HPRD) [PMID 15232106]; CENPC (BioGRID) [PMID 29395067]; CEP170 (IntAct) [PMID 35709258]; CEP290 (IntAct) [PMID 31413325]; CFAP141 (BioGRID) [PMID 33961781]; CFTR (IntAct) [PMID 36012204]; CHD1L (IntAct/BioGRID) [PMID 20467437]; CHD3 (BioGRID) [PMID 28977666]; CHD4 (BioGRID) [PMID 28977666]; CHD8 (IntAct/BioGRID) [PMID 20467437]; CHEK1 (IntAct/BioGRID) [PMID 20467437]; CHERP (IntAct/BioGRID) [PMID 20467437]; CHMP4C (BioGRID) [PMID 31586073]; CHMP5 (IntAct) [PMID 31413325]; CIC (BioGRID) [PMID 29844126]; CIT (BioGRID) [PMID 31586073]; CKAP5 (IntAct/BioGRID) [PMID 20467437]; CLASP1 (IntAct/BioGRID) [PMID 20467437]; CLINT1 (IntAct/BioGRID) [PMID 20467437]; CMTR1 (BioGRID) [PMID 30320910].
CDC5L interacts with CNOT1 (IntAct/BioGRID) [PMID 20467437]; CNOT10 (IntAct) [PMID 20467437]; CNOT3 (IntAct) [PMID 20467437]; COIL (BioGRID) [PMID 29395067]; COPA (IntAct/BioGRID) [PMID 20467437]; COPB1 (IntAct/BioGRID) [PMID 20467437]; COPB2 (IntAct/BioGRID) [PMID 20467437]; COPG1 (IntAct/BioGRID) [PMID 20467437]; COPG2 (IntAct/BioGRID) [PMID 20467437]; COPS2 (IntAct/BioGRID) [PMID 31413325, 35831314]; COPS5 (IntAct/BioGRID) [PMID 20467437]; CPSF2 (IntAct/BioGRID) [PMID 20467437]; CPSF3 (IntAct/BioGRID) [PMID 20467437]; CPSF6 (BioGRID) [PMID 35271311]; CPSF7 (IntAct/BioGRID) [PMID 20467437]; CRIPT (IntAct) [PMID 33509932]; CRNKL1 (IntAct/BioGRID) [PMID 17043677, 28502770, 29395067, 31413325, 33509932]; CSE1L (IntAct/BioGRID) [PMID 20467437]; CSNK2A1 (IntAct/BioGRID) [PMID 32707033]; CSNK2A2 (IntAct/BioGRID) [PMID 23455922, 26186194, 28514442, 32707033]; CSNK2B (BioGRID) [PMID 33961781]; CSTF3 (IntAct/BioGRID) [PMID 20467437]; CTNNA1 (IntAct/BioGRID) [PMID 20467437]; CTNNBL1 (IntAct/BioGRID) [PMID 20176811, 21385873, 24269683, 24598747, 29395067, 35271311 and 1 more]; CTNND1 (IntAct/BioGRID) [PMID 20467437].
CDC5L interacts with CUL1 (IntAct/BioGRID) [PMID 20467437, 21145461]; CUL3 (IntAct/BioGRID) [PMID 21145461]; CUL7 (BioGRID) [PMID 24711643]; CWC15 (IntAct/BioGRID) [PMID 11101529, 20176811, 20467437, 28502770, 29395067, 33509932 and 1 more]; CWC22 (IntAct/BioGRID) [PMID 28502770, 29395067, 33509932]; CWC25 (BioGRID) [PMID 29395067]; CWC27 (IntAct) [PMID 33509932]; CWF19L1 (BioGRID) [PMID 29395067]; CWF19L2 (BioGRID) [PMID 29395067]; CYLD (BioGRID) [PMID 27591049]; DCTN2 (IntAct/BioGRID) [PMID 20467437]; DDB1 (IntAct/BioGRID) [PMID 20467437, 35831314]; DDRGK1 (BioGRID) [PMID 32807901]; DDX17 (IntAct/BioGRID) [PMID 20467437]; DDX19A (IntAct/BioGRID) [PMID 20467437]; DDX19B (IntAct/BioGRID) [PMID 20467437]; DDX21 (BioGRID) [PMID 20467437]; DDX23 (BioGRID) [PMID 29395067, 34079125, 35831314]; DDX39A (IntAct/BioGRID) [PMID 20467437]; DDX39B (IntAct/BioGRID) [PMID 20467437, 27684187]; DDX3X (IntAct) [PMID 20467437]; DDX41 (IntAct/BioGRID) [PMID 20467437, 25920683]; DDX42 (IntAct/BioGRID) [PMID 20467437]; DDX46 (BioGRID) [PMID 20467437]; DDX47 (IntAct/BioGRID) [PMID 20467437, 26344197].
CDC5L interacts with DDX5 (IntAct/BioGRID) [PMID 20467437]; DDX6 (IntAct/BioGRID) [PMID 20467437]; DEPDC5 (IntAct) [PMID 31413325]; DEPDC7 (IntAct/BioGRID) [PMID 20467437]; DHX15 (BioGRID) [PMID 22939629]; DHX16 (IntAct/BioGRID) [PMID 29395067, 33509932]; DHX38 (BioGRID) [PMID 29395067]; DHX40 (BioGRID) [PMID 34079125]; DHX8 (IntAct/BioGRID) [PMID 26186194, 28502770, 29395067, 34079125]; DHX9 (BioGRID) [PMID 26344197]; DIAPH1 (IntAct/BioGRID) [PMID 20467437, 31413325]; DIDO1 (IntAct) [PMID 20467437]; DISC1 (IntAct/BioGRID) [PMID 17043677, 31413325]; DIXDC1 (IntAct/BioGRID) [PMID 17043677, 31413325]; DLG4 (IntAct) [PMID 29144123, 30126976]; DMAP1 (IntAct) [PMID 20467437]; DNAJA1 (IntAct/BioGRID) [PMID 20467437]; DNAJC17 (BioGRID) [PMID 33957083, 33961781, 35271311]; DNM1L (IntAct/BioGRID) [PMID 20467437]; DNM2 (IntAct/BioGRID) [PMID 20467437]; DOCK5 (IntAct/BioGRID) [PMID 20467437]; DOCK8 (IntAct/BioGRID) [PMID 20467437]; DOT1L (BioGRID) [PMID 35850772]; DRG1 (IntAct/BioGRID) [PMID 20467437]; DSP (IntAct/BioGRID) [PMID 20467437].
CDC5L interacts with DST (IntAct/BioGRID) [PMID 17043677, 31413325]; DTYMK (IntAct/BioGRID) [PMID 20467437]; DVL3 (IntAct/BioGRID) [PMID 28514442]; DYNC1H1 (IntAct/BioGRID) [PMID 11101529, 20467437, 35831314]; DYNC1LI1 (IntAct/BioGRID) [PMID 20467437]; DYNC1LI2 (IntAct/BioGRID) [PMID 20467437]; EAPP (BioGRID) [PMID 26186194, 28561026]; ECT2 (IntAct/BioGRID) [PMID 20467437, 31586073]; EDC4 (IntAct/BioGRID) [PMID 20467437]; EED (BioGRID) [PMID 24457600]; EEF1A1 (IntAct/BioGRID) [PMID 20467437, 35831314]; EEF1G (BioGRID) [PMID 35831314]; EFTUD2 (IntAct/BioGRID) [PMID 20467437, 22939629, 26344197, 28502770, 28515276, 29395067 and 3 more]; EHD1 (IntAct/BioGRID) [PMID 20467437]; EHD4 (IntAct/BioGRID) [PMID 20467437]; EHMT1 (IntAct) [PMID 20467437]; EIF2AK2 (IntAct/BioGRID) [PMID 32707033]; EIF2B4 (IntAct) [PMID 20467437]; EIF2D (IntAct/BioGRID) [PMID 20467437]; EIF2S2 (BioGRID) [PMID 26344197]; EIF2S3 (IntAct) [PMID 20467437]; EIF2S3B (IntAct) [PMID 20467437]; EIF3B (IntAct) [PMID 20467437]; EIF3G (IntAct) [PMID 20467437]; EIF3I (IntAct) [PMID 20467437].
CDC5L interacts with EIF4A1 (IntAct/BioGRID) [PMID 20467437]; EIF4A2 (IntAct/BioGRID) [PMID 20467437]; EIF4A3 (IntAct/BioGRID) [PMID 20467437, 22939629, 23084401, 28502770]; EIF4G2 (IntAct) [PMID 20467437]; EIF5B (IntAct) [PMID 20467437]; ELAVL1 (IntAct/BioGRID) [PMID 20467437]; ELAVL2 (IntAct/BioGRID) [PMID 28514442]; ELF2 (IntAct) [PMID 20467437]; ELL (BioGRID) [PMID 29395067]; ELP1 (IntAct/BioGRID) [PMID 20467437]; EMID1 (BioGRID) [PMID 21988832]; ENAH (IntAct/BioGRID) [PMID 20467437]; EP300 (BioGRID) [PMID 33742100]; EPB41L3 (IntAct/BioGRID) [PMID 20467437]; EPPK1 (IntAct/BioGRID) [PMID 20467437]; EPS8L2 (IntAct/BioGRID) [PMID 20467437]; ERAL1 (IntAct/BioGRID) [PMID 20467437]; ERCC1 (IntAct/BioGRID) [PMID 20467437]; ERCC5 (BioGRID) [PMID 35831314]; ERCC6L (IntAct/BioGRID) [PMID 20467437]; ERG (BioGRID) [PMID 24591637]; ERLEC1 (BioGRID) [PMID 33961781]; ESR1 (BioGRID) [PMID 33731348]; ESR2 (IntAct) [PMID 21182203]; ESS2 (BioGRID) [PMID 29395067].
CDC5L interacts with ETF1 (IntAct) [PMID 20467437]; ETS1 (IntAct) [PMID 20195357]; ETV6 (IntAct) [PMID 20467437]; EWSR1 (IntAct) [PMID 20467437]; EXOC1 (IntAct/BioGRID) [PMID 17043677, 31413325]; EXOC2 (IntAct/BioGRID) [PMID 20467437]; EXOC4 (IntAct/BioGRID) [PMID 20467437]; EXOC5 (IntAct/BioGRID) [PMID 20467437]; EXOC7 (IntAct/BioGRID) [PMID 17043677, 20467437, 31413325]; EXOSC10 (IntAct/BioGRID) [PMID 20467437]; FAF1 (IntAct/BioGRID) [PMID 20467437]; FAM120C (IntAct/BioGRID) [PMID 20467437]; FANCD2 (IntAct/BioGRID) [PMID 20467437, 31180492]; FANCI (IntAct/BioGRID) [PMID 20467437]; FASN (IntAct/BioGRID) [PMID 20467437]; FBP1 (BioGRID) [PMID 32041737]; FEN1 (IntAct/BioGRID) [PMID 20467437]; FERMT1 (IntAct/BioGRID) [PMID 20467437]; FGFBP1 (BioGRID) [PMID 33961781]; FHOD1 (IntAct/BioGRID) [PMID 20467437]; FMR1 (IntAct) [PMID 32525608]; FNBP1 (BioGRID) [PMID 35831314]; FTSJ3 (BioGRID) [PMID 26344197]; FUS (IntAct/BioGRID) [PMID 20467437, 25192599, 29884807, 35271311]; FZR1 (BioGRID) [PMID 33306668].
CDC5L interacts with G3BP1 (BioGRID) [PMID 26777405]; GABARAP (IntAct) [PMID 20562859]; GABARAPL1 (IntAct) [PMID 20562859]; GABARAPL2 (IntAct) [PMID 20562859]; GAPDH (IntAct/BioGRID) [PMID 20467437]; GATAD2A (IntAct) [PMID 20467437]; GCC1 (IntAct) [PMID 31413325]; GCC2 (IntAct) [PMID 31413325]; GCN1 (IntAct/BioGRID) [PMID 11101529, 20467437, 35831314]; GEMIN4 (IntAct/BioGRID) [PMID 20467437]; GEMIN6 (IntAct/BioGRID) [PMID 20467437]; GLE1 (BioGRID) [PMID 32460013]; GMPS (IntAct/BioGRID) [PMID 20467437]; GNAS (IntAct/BioGRID) [PMID 20467437]; GNB3 (IntAct/BioGRID) [PMID 20467437]; GNL2 (BioGRID) [PMID 33961781]; GOLGA2 (IntAct/BioGRID) [PMID 25416956, 32296183]; GOLGA8DP (IntAct) [PMID 25416956]; GOLGA8EP (BioGRID) [PMID 25416956]; GOLGA8F (IntAct/BioGRID) [PMID 25416956]; GOLGA8G (IntAct) [PMID 25416956]; GOLGB1 (IntAct/BioGRID) [PMID 20467437, 31413325]; GPKOW (IntAct) [PMID 33509932]; GPS2 (IntAct) [PMID 20467437]; GRB14 (BioGRID) [PMID 21988832].
CDC5L interacts with GRWD1 (BioGRID) [PMID 29991511]; GSDME (IntAct/BioGRID) [PMID 20467437]; GSE1 (IntAct/BioGRID) [PMID 17043677, 31413325]; GTF2I (IntAct) [PMID 20467437]; GTF3C2 (IntAct) [PMID 20467437]; GTF3C5 (IntAct) [PMID 20467437]; GTPBP1 (IntAct/BioGRID) [PMID 20467437]; GULP1 (IntAct/BioGRID) [PMID 20467437]; H1-1 (BioGRID) [PMID 33961781]; H2BC3 (BioGRID) [PMID 27248496]; H4C1 (BioGRID) [PMID 30804502]; H4C11 (BioGRID) [PMID 30804502]; H4C12 (BioGRID) [PMID 30804502]; H4C13 (BioGRID) [PMID 30804502]; H4C14 (BioGRID) [PMID 30804502]; H4C15 (BioGRID) [PMID 30804502]; H4C16 (BioGRID) [PMID 30804502]; H4C2 (BioGRID) [PMID 30804502]; H4C3 (BioGRID) [PMID 30804502]; H4C4 (BioGRID) [PMID 30804502]; H4C5 (BioGRID) [PMID 30804502]; H4C6 (BioGRID) [PMID 30804502]; H4C8 (BioGRID) [PMID 30804502]; H4C9 (BioGRID) [PMID 30804502]; HAUS3 (IntAct) [PMID 31413325].
CDC5L interacts with HAUS7 (IntAct/BioGRID) [PMID 20467437]; HBS1L (IntAct) [PMID 20467437]; HDAC1 (IntAct) [PMID 20467437]; HDAC2 (IntAct) [PMID 20467437]; HDAC5 (BioGRID) [PMID 21081666]; HDGF (IntAct/BioGRID) [PMID 21907836]; HDLBP (IntAct/BioGRID) [PMID 20467437]; HELLS (IntAct/BioGRID) [PMID 20467437]; HEXIM1 (BioGRID) [PMID 29845934]; HIC2 (IntAct) [PMID 20467437]; HIP1R (IntAct/BioGRID) [PMID 20467437]; HIRA (IntAct) [PMID 20467437]; HLTF (IntAct/BioGRID) [PMID 20467437]; HNF4A (BIND) [PMID 14988562]; HNRNPA1 (BioGRID) [PMID 22446626, 26186194]; HNRNPA2B1 (IntAct/BioGRID) [PMID 20467437]; HNRNPC (IntAct/BioGRID) [PMID 20467437, 30021884, 33961781]; HNRNPF (IntAct/BioGRID) [PMID 20467437]; HNRNPH1 (IntAct/BioGRID) [PMID 20467437]; HNRNPK (IntAct/BioGRID) [PMID 20467437]; HNRNPLL (BioGRID) [PMID 20467437]; HNRNPM (IntAct/BioGRID) [PMID 20467437]; HNRNPR (BioGRID) [PMID 22939629]; HNRNPU (IntAct/BioGRID) [PMID 20467437, 35831314]; HNRNPUL2 (BioGRID) [PMID 33961781].
CDC5L interacts with HOOK1 (IntAct/BioGRID) [PMID 17043677, 31413325, 32296183]; HSP90AA1 (IntAct/BioGRID) [PMID 20467437]; HSP90AB1 (IntAct/BioGRID) [PMID 20467437]; HSP90B1 (IntAct/BioGRID) [PMID 20467437]; HSPA12A (IntAct/BioGRID) [PMID 20467437]; HSPA1L (BioGRID) [PMID 22939629]; HSPA2 (BioGRID) [PMID 33961781]; HSPA5 (IntAct/BioGRID) [PMID 20467437, 35831314]; HSPA6 (IntAct/BioGRID) [PMID 20467437]; HSPA8 (IntAct/BioGRID) [PMID 11101529, 20176811, 20467437, 35831314]; HSPB1 (IntAct/BioGRID) [PMID 20467437]; HSPD1 (IntAct/BioGRID) [PMID 20467437]; HTT (IntAct) [PMID 32814053]; HULC (BioGRID) [PMID 32572027]; HUWE1 (IntAct/BioGRID) [PMID 20467437]; IFI16 (BioGRID) [PMID 31665637]; IFI6 (BioGRID) [PMID 33961781]; IK (BioGRID) [PMID 29395067]; ILF2 (IntAct/BioGRID) [PMID 11101529, 20467437, 26186194, 35831314]; ILF3 (BioGRID) [PMID 20467437]; ING3 (IntAct) [PMID 31413325]; INTS1 (IntAct/BioGRID) [PMID 20467437]; INTS3 (IntAct/BioGRID) [PMID 20467437]; INTS6 (IntAct/BioGRID) [PMID 20467437]; INTS8 (IntAct/BioGRID) [PMID 20467437].
CDC5L interacts with IPO5 (IntAct/BioGRID) [PMID 20467437]; IPO7 (IntAct/BioGRID) [PMID 20467437]; IPO9 (IntAct/BioGRID) [PMID 20467437]; IQGAP1 (IntAct/BioGRID) [PMID 20467437]; ISY1 (BioGRID) [PMID 26344197, 29395067, 33961781]; ITPK1 (IntAct/BioGRID) [PMID 20467437]; JMY (IntAct) [PMID 31413325]; JUN (IntAct) [PMID 25609649]; KALRN (IntAct/BioGRID) [PMID 17043677, 31413325]; KANK2 (IntAct/BioGRID) [PMID 32296183]; KANSL1 (IntAct/BioGRID) [PMID 17043677, 20467437, 31413325]; KANSL2 (IntAct) [PMID 31413325]; KDM1A (IntAct/BioGRID) [PMID 17043677, 20467437, 31413325, 35831314]; KHDC4 (BioGRID) [PMID 19641227]; KHDRBS1 (IntAct/BioGRID) [PMID 20467437]; KIAA1143 (IntAct/BioGRID) [PMID 28514442, 33961781]; KIF11 (IntAct/BioGRID) [PMID 20467437]; KIF14 (BioGRID) [PMID 31586073]; KIF21A (IntAct/BioGRID) [PMID 20467437]; KIF21B (IntAct) [PMID 31413325]; KIF2C (IntAct/BioGRID) [PMID 20467437]; KIF3C (IntAct/BioGRID) [PMID 17043677, 31413325]; KIF4A (IntAct/BioGRID) [PMID 20467437]; KIF5B (IntAct/BioGRID) [PMID 17043677, 31413325]; KNL1 (IntAct/BioGRID) [PMID 20467437].
CDC5L interacts with KPNA2 (IntAct/BioGRID) [PMID 20467437]; KPNB1 (IntAct/BioGRID) [PMID 20467437]; KRAS (BioGRID) [PMID 27684187]; KRR1 (BioGRID) [PMID 33961781]; KRT18 (BioGRID) [PMID 21988832]; L1TD1 (IntAct) [PMID 25702638]; LARP7 (BioGRID) [PMID 29845934, 33961781]; LAS1L (IntAct/BioGRID) [PMID 20467437]; LDOC1 (IntAct/BioGRID) [PMID 32296183]; LENG9 (IntAct/BioGRID) [PMID 20467437]; LGALS3 (BioGRID) [PMID 24755837]; LIMS1 (IntAct/BioGRID) [PMID 20467437]; LIN28A (IntAct/BioGRID) [PMID 24778252, 33961781, 34816099]; LINC02910 (BioGRID) [PMID 33961781]; LMNA (IntAct/BioGRID) [PMID 20467437, 25948554]; LMO2 (BioGRID) [PMID 21988832]; LMO7 (IntAct/BioGRID) [PMID 20467437]; LRRC1 (IntAct/BioGRID) [PMID 20467437]; LRRC40 (IntAct/BioGRID) [PMID 20467437]; LRRCC1 (IntAct) [PMID 31413325]; LRWD1 (IntAct/BioGRID) [PMID 20467437]; LSM2 (BioGRID) [PMID 29395067]; LUC7L (BioGRID) [PMID 20467437]; MAB21L2 (IntAct/BioGRID) [PMID 30833792]; MACF1 (IntAct/BioGRID) [PMID 17043677, 20467437].
CDC5L interacts with MACROH2A1 (BioGRID) [PMID 28242625]; MAD1L1 (IntAct/BioGRID) [PMID 20467437]; MAFB (BioGRID) [PMID 31822558]; MAGEE2 (IntAct/BioGRID) [PMID 20467437]; MAGOH (IntAct/BioGRID) [PMID 23084401]; MAGOHB (IntAct) [PMID 28502770]; MAP2K4 (IntAct/BioGRID) [PMID 20467437]; MAP2K7 (IntAct/BioGRID) [PMID 20467437]; MAP3K13 (IntAct/BioGRID) [PMID 32707033]; MAP7 (IntAct/BioGRID) [PMID 20467437]; MAPT (IntAct) [PMID 26269332, 35063084]; MARK2 (IntAct/BioGRID) [PMID 20467437]; MAST1 (IntAct/BioGRID) [PMID 32707033]; MATR3 (IntAct/BioGRID) [PMID 20467437, 35831314]; MCM10 (BIND/IntAct/BioGRID/HPRD) [PMID 15232106]; MCM3 (BIND/IntAct/BioGRID/HPRD) [PMID 15232106]; MCM4 (BIND/IntAct/BioGRID/HPRD) [PMID 15232106]; MCM5 (BIND/BioGRID/HPRD) [PMID 15232106, 20467437]; MDC1 (BioGRID) [PMID 22990118]; MDN1 (IntAct/BioGRID) [PMID 20467437]; MECOM (BioGRID) [PMID 30462309]; MED12 (IntAct) [PMID 20467437]; MED12L (IntAct/BioGRID) [PMID 20467437]; MED16 (IntAct) [PMID 20467437]; MED4 (IntAct) [PMID 20467437].
CDC5L interacts with MELK (IntAct/BioGRID/HPRD) [PMID 16216881, 20467437]; MFSD10 (BioGRID) [PMID 17332742]; MICAL1 (IntAct) [PMID 31413325]; MIR106B (BioGRID) [PMID 28431233]; MIR107 (BioGRID) [PMID 28431233]; MIR143 (BioGRID) [PMID 28431233]; MIR200B (BioGRID) [PMID 28431233]; MIR214 (BioGRID) [PMID 28431233]; MIR25 (BioGRID) [PMID 28431233]; MIR31 (BioGRID) [PMID 28431233]; MIR34A (BioGRID) [PMID 28431233]; MIR34B (BioGRID) [PMID 28431233]; MIR363 (BioGRID) [PMID 28431233]; MIR429 (BioGRID) [PMID 28431233]; MIRLET7A2 (BioGRID) [PMID 28431233]; MIRLET7D (BioGRID) [PMID 28431233]; MIRLET7E (BioGRID) [PMID 28431233]; MIRLET7G (BioGRID) [PMID 28431233]; MIRLET7I (BioGRID) [PMID 28431233]; MKRN1 (BioGRID) [PMID 32460013]; MKRN2 (BioGRID) [PMID 32460013]; MOB3C (BioGRID) [PMID 37536630]; MORF4L1 (BioGRID) [PMID 20467437]; MPP2 (IntAct/BioGRID) [PMID 20467437]; MRE11 (IntAct/BioGRID) [PMID 20467437].
CDC5L interacts with MRPL40 (BioGRID) [PMID 26344197]; MSH2 (IntAct/BioGRID) [PMID 20467437, 35831314]; MSH6 (IntAct/BioGRID) [PMID 20467437]; MTA2 (IntAct) [PMID 20467437]; MTA3 (IntAct) [PMID 20467437]; MTCL1 (IntAct/BioGRID) [PMID 20467437]; MTF2 (IntAct) [PMID 31413325]; MTREX (IntAct/BioGRID) [PMID 20467437]; MTUS2 (IntAct/BioGRID) [PMID 32296183]; MVP (IntAct/BioGRID) [PMID 20467437]; MYBBP1A (IntAct/BioGRID) [PMID 20467437]; MYC (BioGRID) [PMID 29467282, 30415952, 35013218, 36424410]; MYCN (BioGRID) [PMID 35013218]; MYH9 (IntAct/BioGRID) [PMID 20467437]; MYLK2 (IntAct/BioGRID) [PMID 31980649]; MYO15B (IntAct/BioGRID) [PMID 20467437]; MYT1L (IntAct/BioGRID) [PMID 17043677, 31413325]; NAA40 (BioGRID) [PMID 33916271]; NACC1 (IntAct) [PMID 20467437]; NAT10 (IntAct/BioGRID) [PMID 20467437]; NBN (IntAct/BioGRID) [PMID 20467437]; NCAPD2 (IntAct/BioGRID) [PMID 20467437]; NCAPH (IntAct/BioGRID) [PMID 20467437]; NCBP1 (IntAct) [PMID 32960270]; NCBP2 (IntAct) [PMID 32960270].
CDC5L interacts with NCBP3 (IntAct) [PMID 32960270]; NCL (BioGRID) [PMID 27049334]; NCOR1 (IntAct) [PMID 20467437]; NDC80 (IntAct/BioGRID) [PMID 20467437]; NEIL1 (BioGRID) [PMID 33961781]; NEK4 (IntAct/BioGRID) [PMID 25798074]; NELFB (IntAct) [PMID 20467437]; NF1 (IntAct/BioGRID) [PMID 20467437]; NFKB2 (IntAct) [PMID 20467437]; NIBAN2 (IntAct/BioGRID) [PMID 20467437]; NIPBL (IntAct/BioGRID) [PMID 20467437]; NMNAT1 (BioGRID) [PMID 26186194, 29395067]; NOC4L (BioGRID) [PMID 29395067]; NOL8 (BioGRID) [PMID 29395067]; NOLC1 (BioGRID) [PMID 20467437]; NONO (IntAct/BioGRID) [PMID 20467437]; NOP14 (BioGRID) [PMID 29395067]; NOP2 (BioGRID) [PMID 26344197]; NPM1 (IntAct) [PMID 20467437]; NR2C2 (BioGRID) [PMID 30463901]; NRG1 (IntAct/BioGRID) [PMID 20467437]; NSF (IntAct/BioGRID) [PMID 20467437]; NSUN5 (IntAct/BioGRID) [PMID 20467437]; NTRK1 (BioGRID) [PMID 25921289]; NUDC (IntAct/BioGRID) [PMID 20467437].
CDC5L interacts with NUDT21 (IntAct/BioGRID) [PMID 20467437]; NUF2 (IntAct/BioGRID) [PMID 20467437]; NUP107 (IntAct/BioGRID) [PMID 20467437]; NUP155 (IntAct/BioGRID) [PMID 20467437, 31413325]; NUP93 (IntAct/BioGRID) [PMID 20467437]; NUPR1 (BioGRID) [PMID 32780723]; OAS3 (IntAct/BioGRID) [PMID 30833792]; OBSL1 (BioGRID) [PMID 24711643]; ODF2 (IntAct) [PMID 35709258]; OGT (BioGRID) [PMID 32994395]; ORC1 (BIND/IntAct/BioGRID/HPRD) [PMID 15232106]; ORC2 (BIND/IntAct/BioGRID/HPRD) [PMID 15232106, 20467437]; ORC3 (IntAct/BioGRID) [PMID 20467437]; ORC4 (BioGRID) [PMID 20467437]; ORC5 (BIND/BioGRID/HPRD) [PMID 15232106, 20467437]; ORC6 (BioGRID) [PMID 20467437]; OXSR1 (IntAct/BioGRID) [PMID 20467437]; PAK4 (IntAct/BioGRID) [PMID 20467437]; PARP1 (IntAct/BioGRID) [PMID 20467437]; PARP4 (BioGRID) [PMID 20467437]; PARVA (IntAct/BioGRID) [PMID 20467437]; PARVB (IntAct/BioGRID) [PMID 20467437]; PAXIP1 (BioGRID) [PMID 22990118]; PCBD2 (IntAct/BioGRID) [PMID 20211142]; PCBP1 (IntAct/BioGRID) [PMID 20467437].
CDC5L interacts with PCBP2 (IntAct/BioGRID) [PMID 20467437]; PCNT (IntAct/BioGRID) [PMID 20467437]; PDE4DIP (IntAct/BioGRID) [PMID 17043677, 31413325]; PDIA5 (BioGRID) [PMID 26344197]; PDLIM7 (IntAct/BioGRID) [PMID 20467437]; PELO (IntAct/BioGRID) [PMID 20467437]; PEX14 (IntAct) [PMID 31413325]; PFKL (BioGRID) [PMID 35831314]; PFKM (IntAct/BioGRID) [PMID 20467437]; PFKP (IntAct/BioGRID) [PMID 20467437]; PHB1 (BioGRID) [PMID 27025967]; PHF5A (IntAct) [PMID 33509932]; PHGDH (IntAct/BioGRID) [PMID 20467437]; PICALM (IntAct/BioGRID) [PMID 20467437]; PKN2 (IntAct/BioGRID) [PMID 20467437]; PLEC (IntAct/BioGRID) [PMID 20467437]; PLEKHA4 (BioGRID) [PMID 31091453]; PLK1 (IntAct/BioGRID) [PMID 20467437]; PLRG1 (BIND/IntAct/BioGRID/HPRD) [PMID 11101529, 11544257, 14576297, 17353931, 20176811, 20467437 and 8 more]; PML (BioGRID) [PMID 34795231]; PMS1 (BioGRID) [PMID 17148452]; PNISR (BioGRID) [PMID 29395067]; PNN (IntAct/BioGRID) [PMID 20467437]; POLD1 (IntAct/BioGRID) [PMID 20467437]; POLR1C (IntAct) [PMID 20467437].
CDC5L interacts with POLR2A (BioGRID) [PMID 35831314]; POLR3D (IntAct) [PMID 20467437]; POLR3E (IntAct) [PMID 20467437]; POU5F1 (BioGRID) [PMID 26687479]; PPFIA1 (IntAct/BioGRID) [PMID 20467437]; PPFIA2 (IntAct/BioGRID) [PMID 17043677, 31413325]; PPIE (BioGRID) [PMID 26186194, 29395067, 33961781]; PPIL1 (IntAct/BioGRID) [PMID 28502770, 29395067, 33961781]; PPIL2 (IntAct/BioGRID) [PMID 29395067, 33509932]; PPM1D (IntAct/BioGRID) [PMID 11101529, 20467437]; PPP1CA (IntAct/DIP/BioGRID/HPRD) [PMID 10827081, 11101529, 20467437, 22940584, 35831314]; PPP1R13B (IntAct/BioGRID) [PMID 17043677, 31413325, 32296183]; PPP1R8 (IntAct/HPRD) [PMID 10827081]; PPP2R1A (IntAct/BioGRID) [PMID 20467437]; PPP4C (IntAct/BioGRID) [PMID 27880917]; PPP4R2 (BioGRID) [PMID 29395067]; PPP6R3 (BioGRID) [PMID 35831314]; PPWD1 (BioGRID) [PMID 29395067]; PRC1 (BioGRID) [PMID 31586073]; PRCC (IntAct/BioGRID) [PMID 20467437, 29395067]; PRDM16 (BioGRID) [PMID 30462309]; PRKCSH (IntAct) [PMID 31413325]; PRKDC (IntAct/BioGRID) [PMID 11101529, 20467437, 35831314]; PRKN (BioGRID) [PMID 35256949, 35509820]; PRKRIP1 (IntAct) [PMID 28502770].